# histamine metabolic process (GO:0001692)

Organism: Drosophila melanogaster
Source: FlyEnrichr library GO Biological Process GeneRIF Predicted zscore
Set type: genes predicted for the term from their co-expression with genes already linked to it

Genes (97):
5-HT2B, Ace, Actbeta, alphaSnap, aPKC, Aplip1, Appl, Atpalpha, bchs, bdl, brp, Cadps, CaMKII, CASK, Cds, chn, cmpy, comt, Cow, cpx, Csas, Csp, Culd, Ddc, Dlip3,
EndoB, Eph, eys, Fbxl4, fred, futsch, fwe, Galphao, Galphaq, Ggamma1, gogo, hook, Hs3st-A, Hs3st-B, ICA69, lap, Lar, Lis-1, List, loqs, Lrp4, Lrrk, mGluR, miple1, Mob2,
Nep3, Nep4, ninaB, ninaC, Nlg2, norpA, Nrx-1, nSyb, nwk, Oamb, Octalpha2R, Pkn, Pph13, Pur-alpha, Rab3, RabX4, Rbp, rdgB, repo, robo3, Rtnl1, Scgbeta, Schip1, sdt, Sema1a,
Shal, shi, Sidpn, Sik2, slgA, Snap25, sns, stmA, stops, Syt1, Syt4, Tace, tau, Ten-a, ths, trp, Tusp, unc-104, unc-13, wit, wnd, Zyx
